PMC5019383 F3
Homo sapiens, Enrichr library PFOCR Pathways 2023

Study: PMC5019383
Set type: genes read from a pathway figure of a published paper
Resource: https://pfocr.wikipathways.org/

Genes (26):
- ATM (ATM serine/threonine kinase)
- BCR (BCR activator of RhoGEF and GTPase)
- BLNK (B cell linker)
- CD14 (CD14 molecule)
- CD40 (CD40 molecule)
- CNTF (ciliary neurotrophic factor)
- EGF (epidermal growth factor)
- IFNE (interferon epsilon)
- LAT (linker for activation of T cells)
- LBP (lipopolysaccharide binding protein)
- LTA (lymphotoxin alpha)
- LTB (lymphotoxin beta)
- LYN (LYN proto-oncogene, Src family tyrosine kinase)
- NGF (nerve growth factor)
- RELB (RELB proto-oncogene, NF-kB subunit)
- SYK (spleen associated tyrosine kinase)
- TANK (TRAF family member associated NFKB activator)
- TIRAP (TIR domain containing adaptor protein)
- TLR4 (toll like receptor 4)
- TNF (tumor necrosis factor)
- TRADD (TNFRSF1A associated via death domain)
- TRAF2 (TNF receptor associated factor 2)
- TRAF3 (TNF receptor associated factor 3)
- TRAF6 (TNF receptor associated factor 6)
- TRIM23 (tripartite motif containing 23)
- XIAP (X-linked inhibitor of apoptosis)
